glutamate metabolic process (GO:0006536)
Danio rerio, FishEnrichr library GO Biological Process 2018

Set type: genes annotated to a Gene Ontology biological process

Genes (9):
gclc, gls2a, glsa, glsb, glsl, oat, prodh2, prodha, si:dkey-102c8
